Organism: Macaca mulatta
Source: Gene Ontology annotations
Aspect: biological process
Evidence codes: IBA biological aspect of ancestor; IEA electronic annotation

Genes annotated directly (3):
- ARCN1 (archain 1): involved in, IBA
- HOOK3 (hook microtubule tethering protein 3): involved in, IEA
- STK25 (serine/threonine kinase 25): involved in, IEA

Further genes annotated to more specific terms (7):
- TBCCD1 (TBCC domain containing 1)
- YWHAZ (tyrosine 3-monooxygenase/tryptophan 5-monooxygenase activation protein zeta)
- RIPOR1 (RHO family interacting cell polarization regulator 1)
- PDCD10 (programmed cell death 10)
- ARHGAP21 (Rho GTPase activating protein 21)
- UVRAG (UV radiation resistance associated)
- NHERF1 (NHERF family PDZ scaffold protein 1)

GO term: Golgi localization
Any process in which the Golgi is transported to, and/or maintained in, a specific location within the cell.
Identifier: GO:0051645
Synonyms: establishment and maintenance of Golgi localization; Golgi apparatus localization; Golgi body localization; Golgi localisation
Parent terms: is a organelle localization
Child terms with annotated genes: establishment of Golgi localization (6); maintenance of Golgi location (3)
